Organism: Homo sapiens
Source: PTMsigDB
Category: disease-associated sites curated by PhosphoSitePlus

Proteins with sites that go up (1):
- MAPT (microtubule associated protein tau): K274-ac up; S46 up; S202 up; T181 up; T153 up; T217 up; T231 up; S235 up; S396 up; S404 up; S400 up; T403 up; T149 up; PMID 18315566, 24113872

Proteins with sites that go down (1):
- TH (tyrosine hydroxylase): S31 down; S40 down; PMID 9920892

Signature: PSP
